# ZNF91 (zinc finger protein 91)

Organism: Homo sapiens
Source: ChEA3 tissue library, circulatory
Content: genes co-expressed with the factor in samples of this tissue

Co-expressed genes (300):
ACOT11 PLEKHA5 NHLRC2 KANSL1L SOX6 ZNF529 AC024560.3 MUC20 PPM1L PPARGC1B CCDC30 STK33 PPM1A ZNF546 ZC3H6 SHPRH FGF13 C4BPB ZNF37A UBN2 ZNF154 ZNF780B ZNF471 HIPK3 MPPED2
CAPS2 RABGAP1L TRMT9B GARNL3 ZNF347 ZNF445 CYB5R5 DPY19L2P1 ARHGAP26 L3MBTL4 CDKL5 MLYCD CTD-2554C21.2 EFCAB6 BCO2 CLN5 ZNF480 DPY19L2 BMS1P1 CCDC122 CCDC125 ATP1A2 DMD ZNF280D STARD9
GABPB2 ZNF141 INPP4B RP11-33B1.1 GALR1 PRDM5 RNPC3 ZNF44 CFLAR FAM47E ZBTB20 AKAP19 PPP1R12B MTRFR SPATA6 CTD-2311M21.2 NXNL2 ST8SIA5 PDE4DIP CCDC171 KCNV1 NOPCHAP1 ZNF37BP ANKLE1 DPY19L2P2
KIAA0825 TRAPPC3L GAB1 SSBP2 ZNF431 CECR7 SPATA6L INO80D ZNF506 RPAP2 ZDHHC15 CBLB POU5F2 MYOM3 PCDHA4 RGS6 SOX5 C8orf34 USF3 CFAP69 ZNF562 OPHN1 CORIN ZNF814 MTO1
TMC2 ZSCAN30 ZNF638 TTN RGMA MAGI2 EFCAB13 AGO3 CARINH DLG2 ABCC9 ZNF670-ZNF695 RASEF VNN3P ZNF891 LCLAT1 IGFL4 NDRG2 ATP10B STK3 CYP46A1 POLR1HASP CCDC144BP MCF2L TMEM116
FBXL4 N4BP2L2 TRPM7 UBR3 UNC80 GADL1 OLA1P3 RRAGD ZNF708 NUDT16L2P TEX9 TDRD3 UTS2B PPP2R2B GLB1L3 LRCH3 BAZ2B LRRTM2 ZNF233 DDHD1 CATSPER2 FPGT-TNNI3K PDE7A RP11-453N18.1 INTU
BEST3 ARHGAP5 RP11-455G16.1 TPH2 TAC4 DELEC1 KMT2C KBTBD12 AL023806.1 ADH4 LINC02898 RP11-9J18.1 TIGD1 MBD5 GTF2IRD2 RP11-504P24.3 CERS6 LECT2 TRDN SYNE2 MAOB PTGR2 KLRD1 ARHGEF9 BCLAF3
RP11-307A17.2 ZBTB44 PDE6A EFHC1 ERVW-1 KLF8 FAM241A CYB5R4 ARID2 ZNF383 ZNF441 DPH6 GRIA1 MGAT4C ASH1L GPR155 ASPA EPPIN ZNF483 RAB3IP ZNF782 QKI ZNF680 BRAF AKAP13
ZNF791 DRC8 STOX2 AP002962.1 RDH16 ZBTB37 BLOC1S6 AKR1B15 WTIP SZT2 GOLGA2P5 TUT4 PTBP2 SPTB PGBD2 MKLN1 LHFPL5 DYNAP KCNJ5 ASB4 ACSM2A ZNF844 ORC4 ODF2L ZNF224
PPP1R9A SPEF2 KLHL24 HTN1 CD180 FAM228B AC008072.1 POTEC XRCC2 LDB3 GPR52 MIPOL1 TTC34 ZNF283 PLIN5 ZNF519 CCDC7 ACSBG1 TLCD4 CCDC66 ACSS3 MEF2A FTO CCDC148 ZNF808
UNC45B RBM12B CCDC83 ZC3H11D KIAA1328 DES RALGAPA1 LRIG2 EYS RP11-358D17.1 NEDD4 RCOR3 ADCY1 ZNF264 DIP2C-AS1 KATNAL2 PDZD2 KPNA5 SERPINA10 ATP9B SYT15 SHC4 HEYL DTNA FAM135A
SNX13 PPIP5K2 HELB FRK SLC35A3 SMAD2 SEMA6A PGM5 AP000857.2 ASB3 ABO AP3B2 ARID1B TMEM45A PROX1 CCDC169 ANKRD20A19P RP11-701H24.9 NFX1 SLC8A1 CCDC144A L3MBTL1 B3GAT1 ELF2 MLIP
